Organism: Homo sapiens
Source: Enrichr library PheWeb 2019
Set type: genes mapped to variants associated with a trait
Resource: http://pheweb.sph.umich.edu/

Genes (30):
ARHGAP6, CDC42, CDKN2AIP, COL25A1, DMRT2, DRICH1, ENSG00000272781, FHIT, GABRB3, GPC5, GRM7, HLA-DQB1, IGSF9B, LCORL, MDGA2, NCOA5, NEU1, PNPLA3, RHOU, SALL3, SAMD4A, SAMM50, SCN8A, SLCO2B1, SPANXN4,
STMN2, TNS3, VWA7, WNT4, ZFP28

Gene list: Other chronic nonalcoholic liver disease
